Organism: Homo sapiens
Source: Harmonizome dataset GO Biological Process Annotations 2025
Set type: biological process
Association: gene-biological process associations from curated gene annotations
Measurement: association by literature curation

Genes (29):
- DDX3X (DEAD-box helicase 3 X-linked)
- GBP7 (guanylate binding protein 7)
- STAU1 (staufen double-stranded RNA binding protein 1)
- ADARB1 (adenosine deaminase RNA specific B1)
- PKN2 (protein kinase N2)
- HACD3 (3-hydroxyacyl-CoA dehydratase 3)
- NR5A2 (nuclear receptor subfamily 5 group A member 2)
- TARBP2 (TARBP2 subunit of RISC loading complex)
- CD28 (CD28 molecule)
- TOP2A (DNA topoisomerase II alpha)
- LARP1 (La ribonucleoprotein 1, translational regulator)
- PPIA (peptidylprolyl isomerase A)
- CNOT7 (CCR4-NOT transcription complex subunit 7)
- ADAR (adenosine deaminase RNA specific)
- SRPK2 (SRSF protein kinase 2)
- IFIT1 (interferon induced protein with tetratricopeptide repeats 1)
- TMEM39A (transmembrane protein 39A)
- VAPB (VAMP associated protein B and C)
- TOP2B (DNA topoisomerase II beta)
- PPIE (peptidylprolyl isomerase E)
- DDB1 (damage specific DNA binding protein 1)
- PPIH (peptidylprolyl isomerase H)
- SRPK1 (SRSF protein kinase 1)
- PABPC1 (poly(A) binding protein cytoplasmic 1)
- PDE12 (phosphodiesterase 12)
- PPID (peptidylprolyl isomerase D)
- CCL5 (C-C motif chemokine ligand 5)
- RAD23A (RAD23 nucleotide excision repair protein A)
- FKBP6 (FKBP prolyl isomerase family member 6 (inactive))

Gene list: positive regulation of viral genome replication
Any process that activates or increases the frequency, rate or extent of viral genome replication. (Gene Ontology, GO_0045070)
Link: http://amigo.geneontology.org/amigo/term/GO:0045070
